Endometriosis
Homo sapiens, Enrichr library GeDiPNet 2023

Set type: genes associated with a disease
Resource: http://gedipnet.bicnirrh.res.in/

Genes (197):
RORB, BRD8, PAPPA, CDKN2B-AS1, HDAC1, CPM, PGR, KRAS, GPNMB, VCAN, HLA-DPB1, DUSP1, ENPP1, SELENOP, HSD17B1, RASGRP1, PLXNC1, LMOD1, ARNT, NR5A1, PTGFR, LTF, CXCL14, PTGS2, ERRFI1,
CCL22, FBLN1, BMP7, PAX2, ANO4, ABCC4, ITGB3BP, SLC20A1, IGF1R, DKK1, SYNE1, DICER1, NDNF, GPX3, TGFB2, SRD5A1, OR9Q1, FMO2, IGFBP6, NCOA6, CXCL9, ESR1, PTGER2, TAGLN, CYB5A,
RASL11A, CYP21A2, SLC40A1, IL10, TACSTD2, SMPDL3A, ANKRD1, UST, GRIN2D, TXNIP, NCOR1, MTA2, ABI3BP, IHH, MED17, NR3C1, PTGER4, FOXP2, CLDN1, MYLIP, NCOA1, MIR21, ELAVL1, CDC73, DCSTAMP,
IFIT1, CNR1, FGD6, LAMC3, CCDC170, DIO2, IL33, PLA2G2A, CALHM3, CYP19A1, CACNA1A, FKBP5, GREB1, MED14, CCL1, SKAP1, CCL11, PRL, AREG, FN1, NR2C2, KLF9, OLFM4, KLF13, FOS,
MAOB, SST, NR2C1, NTRK3, NR2F6, CCNE2, CDC42, SUCLG2, HDAC2, OSR2, ESR2, STC2, ABCC9, NEDD4L, SULF2, VEZT, SRD5A2, RGS4, LRRK2, NR1D2, NAALADL2, CXCL13, COL12A1, NR3C2, ITGB1,
IGF1, CD226, WNT4, LINC00861, RARB, ARHGAP28, PRLR, TRH, MAP3K4, THRA, IFNGR1, HERC5, FBN1, MED16, SPARCL1, SLC7A8, C2, IL7R, DEPP1, NR4A1, IL15, AKR1C1, INHBA, ITGB8, TMT1A,
HSD17B2, IMPA2, ITGA2, RBPJ, AKR1C3, MTA1, AKR1B1, SLC1A1, TNC, TOB1, AGBL4, NRP1, ARID3B, COPS2, BSG, LAMB1, NEFM, HS3ST3B1, THOC6, AKR1C2, MED4, ACTA2, MAOA, ANKH, IGFBP1,
IL1R1, CD55, FAM180A, RXFP1, MEIS1, DDX5, SLC16A6, NR2F2, CFD, CNIH3, IDO1, SCGB3A1, CYP26A1, BEND5, CAPN14, SYNJ2, PDE1C, HBEGF, C1R, RFLNA, MED1, EGFR
